# negative regulation of delayed rectifier potassium channel activity (GO:1902260)

Organism: Homo sapiens
Source: miEAA, GO Annotations mature

microRNAs (2):
hsa-miR-1-3p, hsa-miR-133a-3p
